# regulation of establishment of planar polarity

Organism: Drosophila melanogaster
Source: Gene Ontology annotations
Aspect: biological process
Evidence codes: IGI genetic interaction; IMP mutant phenotype

Any process that modulates the rate, frequency or extent of the establishment of planar polarity, the coordinated organization of groups of cells in a tissue, such that they all orient to similar coordinates.

Genes annotated directly (20):
- Ankrd49 (Ankrd49): involved in, IMP PMID:32750048
- aop (anterior open): involved in, IGI with dgo PMID:22391484
- baz (bazooka): involved in, IMP PMID:20833361; IGI with dgo PMID:22391484
- Bdbt (Bride of doubletime): involved in, IMP PMID:32750048
- cno (canoe): involved in, IMP PMID:19736327
- dco (discs overgrown): involved in, IGI with fz PMID:16824921; IGI with dsh, fz, Vang PMID:16824922
- Delta (delta): involved in, IGI with dgo PMID:22391484
- ds (dachsous): involved in, IMP PMID:12540853; IMP PMID:17075008; IGI with dgo PMID:22391484
- ed (echinoid): involved in, IGI with fz PMID:19736327; IGI with pnt PMID:19736327; IGI with stan PMID:19736327; IGI with cno PMID:19736327
- fj (four-jointed): involved in, IMP PMID:12540853; IGI with ds PMID:17075008
- fred (friend of echinoid): involved in, IGI with pnt PMID:19736327; IGI with Vang PMID:19736327; IGI with cno PMID:19736327
- ft (fat): involved in, IGI with fz PMID:12540853; IMP PMID:17075008
- gish (gilgamesh): involved in, IGI with stan PMID:22391484
- Hipk (Homeodomain interacting protein kinase): involved in, IGI with pk PMID:29758044
- kmr (kramer): involved in, IMP PMID:31091453
- nmo (nemo): involved in, IGI with pk, Vang PMID:21552260
- pnt (pointed): involved in, IMP PMID:19736327
- Pten (Phosphatase and tensin homolog): involved in, IMP PMID:23707736
- Tak1 (TGF-beta activated kinase 1): involved in, IGI with pk PMID:29758044
- zip (zipper): involved in, IMP PMID:17826761

Identifier: GO:0090175
Parent terms: is a regulation of animal organ morphogenesis
Regulates: regulates establishment of planar polarity
